EN
Homo sapiens, Harmonizome dataset COSMIC Cell Line Gene CNV Profiles

Set type: cell line
Association: gene-cell line associations by copy number variation of gene across cell lines
Measurement: copy number variation by microarray

High copy number (1):
- DYDC2 (DPY30 domain containing 2)

Low copy number (4):
KLHL29, PSG6, PSG4, LOC284344
